Compound: WAY-299351
Species: Homo sapiens
Database: Probes & Drugs

Targets (6):
- FTL (ferritin light chain): biochemical pActivity 4.4
- ALDH1A1 (aldehyde dehydrogenase 1 family member A1): biochemical pActivity 4.6
- RAB9A (RAB9A, member RAS oncogene family): biochemical pActivity 5.9
- SMN1 (survival of motor neuron 1, telomeric): biochemical pActivity 4.95
- NPC1 (NPC intracellular cholesterol transporter 1): biochemical pActivity 5.65
- KDM4E (lysine demethylase 4E): biochemical pActivity 4.5
